LPS iModulon
Escherichia coli K-12 MG1655, iModulonDB, dataset precise1k

Function: Lipopolysaccharide biosynthesis and export
Category: Uncharacterized
Method: independent component analysis of an RNA expression compendium
Expression variance explained: 0.59%

Member genes:
- waaB (b3628): UDP-D-galactose:(glucosyl)lipopolysaccharide-1,6-D-galactosyltransferase [Cell wall/membrane/envelope biogenesis]
- ybbC (b0498): PF15631 family protein YbbC [Function unknown]
- appY (b0564): DNA-binding transcriptional activator AppY [Transcription]
- ybfB (b0702): uncharacterized protein YbfB
- ymfD (b1137): e14 prophage; putative SAM-dependent methyltransferase [Coenzyme transport and metabolism]
- iraM (b1160): anti-adaptor protein IraM, inhibitor of sigma(S) proteolysis [Transcription]
- sieB (b1353): Rac prophage; phage superinfection exclusion protein
- trkG (b1363): Rac prophage; K(+) transporter TrkG [Inorganic ion transport and metabolism]
- ydcD (b1457): uncharacterized protein YdcD
- ydfO (b1549): Qin prophage; protein YdfO [Amino acid transport and metabolism]
- gnsB (b1550): Qin prophage; protein GnsB [Function unknown]
- cspB (b1557): Qin prophage; cold shock-like protein CspB [Transcription]
- cspC (b1823): stress protein, member of the CspA family [Transcription]
- yobF (b1824): DUF2527 domain-containing protein YobF [Function unknown]
- wbbK (b2032): putative lipopolysaccharide biosynthesis protein [Cell wall/membrane/envelope biogenesis]
- wbbJ (b2033): putative acyl transferase [Function unknown]
- wbbI (b2034): beta-1,6-galactofuranosyltransferase [Cell wall/membrane/envelope biogenesis]
- wbbH (b2035): putative O-antigen polymerase [RNA processing and modification]
- glf (b2036): UDP-galactopyranose mutase [Translation, ribosomal structure and biogenesis]
- rfbX (b2037): polyisoprenol-linked O-antigen repeat unit flippase [Function unknown]
- rfbC (b2038): dTDP-4-dehydrorhamnose 3,5-epimerase [Nucleotide transport and metabolism]
- rfbA (b2039): dTDP-glucose pyrophosphorylase [Cell wall/membrane/envelope biogenesis]
- yfdI (b2352): CPS-53 (KpLE1) prophage; serotype specific glucosyl transferase
- yfjW (b2642): CP4-57 prophage; uncharacterized protein YfjW
- ygeN (b2858): putative type III secretion system protein
- gadE (b3512): DNA-binding transcriptional activator GadE [Transcription]
- htrL (b3618): protein HtrL [Function unknown]
- waaL (b3622): O-antigen ligase [Cell wall/membrane/envelope biogenesis]
- waaU (b3623): putative ADP-heptose:LPS heptosyltransferase 4 [Cell wall/membrane/envelope biogenesis]
- waaZ (b3624): lipopolysaccharide core biosynthesis protein WaaZ [Translation, ribosomal structure and biogenesis]
- waaY (b3625): lipopolysaccharide core heptose (II) kinase [Signal transduction mechanisms]
- waaJ (b3626): UDP-glucose:(glucosyl)LPS alpha-1,2-glucosyltransferase [Cell wall/membrane/envelope biogenesis]
- waaO (b3627): UDP-D-glucose:(glucosyl)LPS alpha-1,3-glucosyltransferase [Cell wall/membrane/envelope biogenesis]
- waaS (b3629): lipopolysaccharide core biosynthesis protein [Cell wall/membrane/envelope biogenesis]
- yigF (b3817): DUF2628 domain-containing protein YigF [Function unknown]
- ghoS (b4128): antitoxin of the GhoTS toxin-antitoxin system
- yjgL (b4253): protein YjgL
- wbbL (b4571): interrupted rhamnosyltransferase WbbL
- ykgR (b4671): putative membrane protein YkgR
- ytiD (b4721): protein YtiD
- ybgU (b4735): protein YbgU
- ynaM (b4744): Rac prophage; protein YnaM
- ynfT (b4748): Qin prophage; protein YnfT
